Relations of Homo sapiens PRTFDC1 in MSigDB transcription factor motif sets, through Pathway Commons

PRTFDC1 has its expression controlled by LEF1; MAZ.